Organism: Homo sapiens
Source: DisGeNET, all sources (part 1 of 3)
Class: Neoplastic Process

Score 0.3 or more (68):
- ATM (ATM serine/threonine kinase)
- BRCA1 (BRCA1 DNA repair associated)
- CDKN2A (cyclin dependent kinase inhibitor 2A)
- CSF1R (colony stimulating factor 1 receptor)
- MYC (MYC proto-oncogene, bHLH transcription factor)
- TERT (telomerase reverse transcriptase)
- NAT1 (N-acetyltransferase 1)
- AHR (aryl hydrocarbon receptor)
- CAT (catalase)
- ATF2 (activating transcription factor 2)
- NQO1 (NAD(P)H quinone dehydrogenase 1)
- E2F1 (E2F transcription factor 1)
- EPHA2 (EPH receptor A2)
- ERCC1 (ERCC excision repair 1, endonuclease non-catalytic subunit)
- FASN (fatty acid synthase)
- GLP1R (glucagon like peptide 1 receptor)
- GPX3 (glutathione peroxidase 3)
- GSTT1 (glutathione S-transferase theta 1)
- HSF1 (heat shock transcription factor 1)
- ID1 (inhibitor of DNA binding 1)
- IL1B (interleukin 1 beta)
- IL2 (interleukin 2)
- IL18 (interleukin 18)
- KCNH2 (potassium voltage-gated channel subfamily H member 2)
- KRAS (KRas proto-oncogene, GTPase)
- LCN2 (lipocalin 2)
- NOS3 (nitric oxide synthase 3)
- ABCB1 (ATP binding cassette subfamily B member 1)
- PLAUR (plasminogen activator, urokinase receptor)
- PPARA (peroxisome proliferator activated receptor alpha)
- PTGS2 (prostaglandin-endoperoxide synthase 2)
- SKP2 (S-phase kinase associated protein 2)
- SLC5A5 (solute carrier family 5 member 5)
- SOD2 (superoxide dismutase 2)
- SRF (serum response factor)
- SST (somatostatin)
- TOP1 (DNA topoisomerase I)
- KDM6A (lysine demethylase 6A)
- VDR (vitamin D receptor)
- VEGFA (vascular endothelial growth factor A)
- TRPV1 (transient receptor potential cation channel subfamily V member 1)
- YY1 (YY1 transcription factor)
- HMGA2 (high mobility group AT-hook 2)
- TNFRSF10A (TNF receptor superfamily member 10a)
- APOBEC3B (apolipoprotein B mRNA editing enzyme catalytic subunit 3B)
- MSLN (mesothelin)
- DLC1 (DLC1 Rho GTPase activating protein)
- AKR1B10 (aldo-keto reductase family 1 member B10)
- LIN28A (lin-28 RNA binding posttranscriptional regulator A)
- LIN28B (lin-28 RNA binding posttranscriptional regulator B)
- OCLN (occludin)
- LTF (lactotransferrin)
- CAPN1 (calpain 1)
- MIR129-2 (microRNA 129-2)
- CITED2 (Cbp/p300 interacting transactivator with ED-rich tail 2)
- APOBEC3A (apolipoprotein B mRNA editing enzyme catalytic subunit 3A)
- NACC1 (nucleus accumbens associated 1)
- PDIA3 (protein disulfide isomerase family A member 3)
- GPR55 (G protein-coupled receptor 55)
- GSTO1 (glutathione S-transferase omega 1)
- BIRC6 (baculoviral IAP repeat containing 6)
- ENOX2 (ecto-NOX disulfide-thiol exchanger 2)
- ARHGAP45 (Rho GTPase activating protein 45)
- DNAJC10 (DnaJ heat shock protein family (Hsp40) member C10)
- SNORD50A (small nucleolar RNA, C/D box 50A)
- WDR74 (WD repeat domain 74)
- PLEKHS1 (pleckstrin homology domain containing S1)
- SNORD50B (small nucleolar RNA, C/D box 50B)

Score 0.1 to 0.3 (2442):
ASIP, APC, AR, STS, BCHE, BCR, BRAF, BTK, CD19, CTNNB1, CYLD, CYP2D6, ERBB2, ERBB3, FGFR1, FGFR3, GDNF, GNAS, HRAS, KIT, MAX, NRAS, PIK3CA, PIK3R1, MAPK1,
MAP2K1, PTCH1, PTEN, PTPN11, RB1, RET, RNASEL, SDHB, SDHD, SNAI2, SRC, STK11, TGFBR1, TP53, TSC2, VHL, USP9X, ICOS, SUFU, RTEL1, TMEM127, DKC1, KIF1B, RHBDF2, PTCH2,
CR2, ERCC3, PARN, CRKL, CARD14, TNFRSF13C, CASC11, TNFRSF13B, ERCC6, SMARCAD1, ACD, NAT2, ABL1, ABO, ACACA, ACHE, ACP3, ACTB, ACTN4, ACVRL1, ADAM10, ADAR, PLIN2, ADM, PARP1,
ADRA1A, ADRA2B, ADRB2, AFP, AGER, JAG1, AGT, AGTR1, APLNR, NR0B1, AIF1, AKT1, AKT2, ALB, ALCAM, ALDH1A1, ALDH1A3, AKR1B1, ALK, ALOX5, ALOX15, ALPI, ALPP, AMELX, AMH,
BIN1, ANG, ANGPT1, ANGPT2, ANPEP, ANXA1, ANXA2, ANXA5, ANXA6, ANXA7, APAF1, APEX1, BIRC2, BIRC3, XIAP, BIRC5, APOA1, APOE, APP, APRT, KLK3, FAS, FASLG, AQP1, AQP3,
AQP4, AQP5, AREG, ARG1, RHOA, RHOC, ARHGDIB, ARNT, BMAL1, ARR3, ARSA, ASAH1, ASCL1, ASPH, ASS1, ZFHX3, ATF1, ATF3, ATF4, ATOH1, ATR, ATRX, AVP, AXL, AZGP1,
B2M, BAAT, BACH1, BAG1, BARD1, BAX, BCAT1, CCND1, BCL2, BCL2L1, BCL3, BCL6, BCYRN1, BDNF, BGLAP, BGN, CEACAM1, PRDM1, BLM, CXCR5, BMI1, BMP2, BMP4, BMP6, BMP7,
BNIP3, FOXL2, BRCA2, BRS3, BSG, KLF9, KLF5, BTG1, BUB1, BUB1B, TSPO, C1QBP, C1S, C5AR1, VPS51, CA2, CA9, CA12, DDR1, CALB2, CALCA, CALCR, CALD1, CALM1, CALM2,
CALM3, CALR, CAMP, CASP1, CASP2, CASP3, CASP8, CASP9, CASR, CAV1, RUNX2, RUNX1, RUNX1T1, RUNX3, CBL, SERPINH1, CBR1, CBS, CCK, CCKBR, KRIT1, CCNB1, CCND2, CCND3, CCNE1,
CD1A, CD1D, CD6, CD8A, CD9, CD14, MS4A1, CD27, CD28, CD80, CD86, TNFRSF8, CD33, CD34, CD36, CD38, ENTPD1, CD40, CD40LG, CD44, CD47, CD59, CD63, CD68, CD69,
CD70, CD74, ADGRE5, CD151, CDK1, CDC20, CDC25A, CDC25B, CDC25C, CDC42, CDH1, CDH5, CDH11, CDH13, CDH17, CDK2, CDK4, CDK5, CDK6, CDK7, CDK8, CDK9, CDKN1A, CDKN1B, CDKN1C,
CDKN2B, CDKN2C, CDKN2D, CDKN3, CDO1, CDX1, CDX2, CEACAM5, CEBPA, CEBPB, CEBPD, CFL1, CFTR, CGA, CGB3, CEACAM3, CEACAM7, CHEK1, CHGA, CHI3L1, CHKA, CHRM3, CHUK, CISH, CKS1B,
CKS2, CLU, CLIC1, CMA1, CCR4, CCR5, CCR6, CCR7, ABCC2, COL1A1, COL2A1, COL4A2, COL4A3, COL11A2, COMT, KLF6, MAP3K8, COX8A, CPE, CLDN4, CLDN3, CLDN7, CPOX, CRABP2, CREB1,
CREBBP, CRH, CRK, CRMP1, CRP, CRYGD, CRYZ, MAPK14, CSE1L, CSF1, CSF2, CSF3, VCAN, CSPG4, CST3, CST6, CTAG1B, CTBP1, CTBP2, CCN2, CTLA4, CTNNA1, CTNND1, CTSB, CTSD,
CTSK, CTSL, CTSS, CUX1, CX3CR1, CXADR, CYP1A1, CYP1A2, CYP1B1, CYP2B6, CYP2E1, CYP3A4, CYP3A5, CYP11B2, CYP17A1, CYP19A1, CYP24A1, CYP27B1, DAB2, DACH1, CD55, DAP, DAPK1, DAXX, BRINP1,
DCC, DCK, DCN, ACE, DCT, DCX, DDC, GADD45A, DDIT3, DDX3X, DECR1, DES, TIMM8A, GSDME, DHCR24, DHFR, DLD, DMBT1, SARDH, DMP1, DNMT1, DNMT3A, DNMT3B, DOK1, DPP4,
DPT, DPYD, DRD2, ATN1, DSC3, RCAN1, HBEGF, DUSP1, DUSP4, DUSP6, E2F2, E2F3, E2F4, E2F5, TYMP, ECM1, S1PR1, EDN1, EDNRA, EDNRB, EEF1A2, EEF1B2P2, EFNA1, EFNB2, EGF,
EGFR, EGR1, EIF1AX, EIF4A2, EIF4E, EIF4EBP1, EIF4G1, ELANE, ELAVL2, ELAVL1, ELF3, ELK1, ELK3, ELN, MARK2, EMP3, CTTN, ENG, ENO1, ENO2, EP300, EPAS1, EPHA1, EPHA3, EPHB1,
EPHB2, EPHB3, EPHB4, EPHB6, EPO, EPOR, ERBB4, ERCC2, EREG, EYA4, ERG, ERN1, ESR1, ESR2, ESRRA, ETS1, ETS2, ETV1, ETV4, ETV5, ETV6, MECOM, EWSR1, EXT1, EXT2,
EZH2, F2, F2R, F2RL1, F3, F9, FABP4, FABP5, FABP7, FANCD2, PTK2B, FAP, FBLN1, FAT1, FBN1, EFEMP1, FBP1, FCGR3A, FCGR3B, FDXR, FES, FGF1, FGF2, FGF3, FGF4,
FGF8, FGF9, FGF13, FGFR2, FGFR4, FH, FHIT, VEGFD, FKBP4, FKBP5, FOXF1, FOXC1, FOXC2, FOXM1, FOXO1, FOXO3, FLI1, FLII, MLANA, FLNA, FLNB, FLOT2, FLT1, FLT3, FLT3LG,
FLT4, FN1, FOLH1, FOLR1, FOLR2, FOS, FOSB, FPR2, FRA16D, MTOR, FRZB, FSHR, NR5A2, NR5A1, GAST, FUS, FUT4, G6PD, XRCC6, GABPA, GALR1, GAPDH, GAS1, GAS6, GATA1,
GATA2, GATA3, GATA4, GATA6, GCG, GDF2, GEM, GFAP, GFI1, GGT1, GH1, GHR, GHRH, GJA1, GJB1, GJB2, GPC3, GLB1, GCLC, GLI1, GLI2, GLO1, GLS, GLUL, GNA11,
GNA12, GNAQ, GNRH1, GNRHR, GOT2, SFN, GPC1, GPI, CXCR3, GPER1, GPR42, GPT, GPX1, GRB2, GRN, NR3C1, GRM1, CXCL1, CXCL2, GRP, GRPR, GSK3B, GSN, GSTM1, GSTM3,
GSTP1, MSH6, GTF2H1, GUCY2C, GUSB, GZMB, H2AX, H3-3A, H3-3B, HCLS1, HDAC1, HDAC2, HDGF, HGF, NRG1, HIC1, HIF1A, HK1, HK2, HLA-A, HLA-B, HLA-C, HLA-DRB1, HLA-E, HLA-G,
HMGB1, HMGA1, HMMR, HMOX1, NR4A1, FOXA1, FOXA2, HNF4A, HNRNPA2B1, HNRNPK, HOXA5, HOXA9, HOXA10, HOXB7, HOXB9, HOXD10, HOXD13, HP, HPGD, HPN, HPT, HRG, PRMT1, HES1, HSPA1A,
HSPA1B, HSPA4, HSPA5, HSPA8, HSPA9, HSPB1, HSPB2, HSP90AA1, HSPD1, HSPG2, HTC2, TNC, HYAL1, IAPP, ICAM1, IRF8, IDH1, IDH2, IDUA, IFI27, IFN1@, IFNA1, IFNA2, IFNA13, IFNA17,
IFNAR1, IFNB1, IFNG, IGF1, IGF1R, IGF2, IGF2R, IGFBP2, IGFBP3, IGFBP4, IGFBP5, IGFBP7, CCN1, IGH, IKBKB, IL1A, IL1RN, IL2RA, IL2RB, IL3, IL4, IL4R, IL5, IL6, IL6R,
IL6ST, IL7, CXCL8, CXCR1, IL9, CXCR2, IL10, IL11, IL13, IL13RA2, IL15, TNFRSF9, IL17A, ILK, IDO1, ING1, ING2, INHA, CXCL10, INS, INSM1, INSR, EIF3E, PDX1, ITGA6,
IRF1, IRF2, IRF3, IRF4, IRF5, IRF6, IRS1, ISG20, ITGA5, ITGA9, ITGAE, ITGAL, ITGAM, ITGAV, ITGAX, ITGB1, ITGB2, ITGB3, ITGB4, JAK1, JAK2, JAK3, JUN, JUNB, JUND,
CD82, KCNH1, KCNJ5, KDR, KISS1, KLRC1, KIF22, KPNA2, KRT5, KRT7, KRT8, KRT14, KRT17, KRT18, KRT19, L1CAM, LAG3, LAMP1, LAMC2, RPSA, STMN1, LASP1, LCK, LDHA, LDHB,
LDLR, LEP, LEPR, LGALS1, LGALS3, LGALS4, LGALS7, LGALS9, LIF, LIFR, LIG4, LIMK1, LMNA, LMO2, LNPEP, LOX, LOXL2, LPA, LPL, LRP1, LSAMP, LUM, TACSTD2, TM4SF1, EPCAM,
MARCKS, MAD2L1, SMAD2, SMAD3, SMAD4, SMAD7, MAGEA1, MAGEA3, MAL, MB, MBL2, MC1R, MC2R, MCAM, MCC, MCL1, MCM2, MCM7, CD46, MDK, MDM2, MDM4, RAB8A, MEN1, MET,
MFAP1, SCGB2A2, KITLG, MGMT, CIITA, CD99, MICB, MIF, CXCL9, MIP, MITF, MKI67, MLH1, KMT2A, MME, MMP1, MMP2, MMP3, MMP7, MMP8, MMP9, MMP10, MMP11, MMP12, MMP13,
MMP14, MNAT1, CD200, MPO, MPZ, MRC1, MRE11, ABCC1, MSH2, MSH3, MSI1, MSMB, MSN, MSR1, MST1, MST1R, MT1E, MT1G, MT1JP, MT1M, MTAP, MT-CO1, MT-CO2, NUDT1, MTHFR,
MTTP, MUC1, MUC2, MUC4, MUC5AC, MUC6, MUTYH, MVD, MXI1, MYB, MYBL2, MYCL, MYCN, MYD88, MYOD1, MYOG, NAB2, CEACAM6, NBN, NCAM1, NUCLEOLIN, NEDD4, NEDD9, NELL1, NEK2,
NEU1, NEUROD1, NF1, NF2, NFATC1, NFATC2, NFE2L2, NFIB, NFKB1, NFKB2, NFKBIA, NGF, NGFR, GNE, NME1, NME2, NOS1, NOS2, NOTCH1, NPY, NOTCH2, NOTCH3, NOTCH4, CCN3, PNP,
NPC1, NPM1, YBX1, NT5E, NTRK1, NTRK2, NTRK3, ROR1, ROR2, DDR2, NTS, NTSR1, NUP98, NR4A2, ODC1, OGG1, OPCML, TNFRSF11B, SLC67A1, OSM, OTX2, OXA1L, P2RX5, P2RX7, PA2G4,
PEBP1, PAEP, PRDX1, SERPINE1, SERPINB2, PAK1, PRKN, PAWR, PAX2, PAX3, PAX5, PAX6, PAX7, PBX1, PCDH8, SERPINA5, PCNA, PDCD1, PDGFA, PDGFB, PDGFRA, PDGFRB, PDK1, PECAM1, SERPINF1,
PER1, PF4, PFKFB3, PFN1, CDK14, PGF, PGK1, PGR, PHB1, SLC25A3, PHF1, SERPINA1, SERPINB5, SERPINE2, PIK3CB, PIM1, PIK3CD, PIK3CG, PIN1, PIP, PITX1, PITX2, PKD1, PKM, PLA2G1B,
PLA2G2A, PLA2G4A, PLAG1, PLAGL1, PLAT, PLAU, PLCG1, PLG, PLK1, PLXNA1, PLXNA2, PMAIP1, PML, PMP22, PMS2, PRRX1, POLD1, POLE, POMC, PON1, POU1F1, POU2F1, POU5F1, PPARD, PPARG,
MED1, PPIA, PPP2R1A, PPP2R1B, PTPA, PRKAA1, PRKAA2, PRKAB1, PRKAR1A, PRKCA, PRKCB, PRKCI, PRKD1, PRKDC, MAPK3, MAPK7, MAPK8, MAP2K7, EIF2AK2, PRL, PRLR, PRNP, PROS1, PROX1, LGMN,
KLK6, HTRA1, KLK10, PRTN3, PSG2, PSMB6, PSMB9, PSMD4, PSMD7, PSMD9, PSMD10, PTBP1, TAS2R38, PTH, PTGS1, PTHLH, PTK2, PTK6, PTK7, PTN, PTPN1, PTPN6, PTPN12, PTPN13, PTPRC,
PTPRD, PTPRF, PTPRJ, PTX3, PVR, PVT1, PXN, RAB1A, RAB27A, RAC1, RAD51, RAD51C, MOK, RAD52, RAF1, RAG1, RAG2, RANBP2, RAP1A, RAP1GAP, RARA, RARB, RARRES1, RARRES2, PLAAT4,
RASA1, RASGRF1, RBBP8, RBL1, RBL2, RBP1, OPN1LW, REG1A, RELA, REN, REST, TRIM27, RNASE1, RNASE3, RNF2, BRD2, ROBO1, ROCK1, ROS1, RPE65, RPL17, RPL36A, RPS6, RPS6KA3, RPS6KB1,
RPS27, RRAS, RRM1, RRM2, S100A1, S100A2, S100A4, S100A6, S100A7, S100A8, S100A9, S100A10, S100B, SAI1, TSPAN31, SAT1, SATB1, SERPINB3, SCD, CCL2, CCL3, CCL4, CCL5, CCL7, CCL18,
CCL19, CCL20, CCL21, CCL22, CXCL11, CXCL5, CX3CL1, SDC1, SDC2, CXCL12, SDHA, SDHC, SELE, SELP, SEMA3F, MAP2K4, SET, SFRP1, SFRP2, SFRP4, SRSF1, SGK1, SHBG, SHH, SHMT2,
SIAH1, ST6GAL1, PMEL, SIX1, SLC1A5, SLC2A1, SLC2A3, SLC2A4, SLC3A2, SLC6A2, SLC6A8, SLC9A1, SLC12A3, SLC16A1, SLC20A1, SLC22A1, SLC22A3, SLN, SLPI, SMARCA1, SMARCA2, SMARCA4, SMARCB1, SMARCE1, SMN1,
SMN2, SMO, SMPD1, SNAI1, SNCA, SNCG, FSCN1, SOAT1, SOD1, SORD, SOS1, SOX2, SOX4, SOX9, SOX10, SOX11, SP1, SPARC, SPG7, SPINK1, SPOCK1, SPP1, SREBF1, SRPK1, SRY,
TRIM21, SSAV1, SSTR1, SSTR2, SSTR4, SSTR5, SSX1, SSX2, SS18, ST13, ST14, STAR, STAT1, STAT3, STAT5A, STAT5B, STAT6, STC1, SULT1E1, STIM1, AURKA, SYK, SYP, SYT1, TAC1,
ADAM17, TACR1, TAGLN, MAP3K7, TAL1, TAP1, TAPBP, TAT, TBX1, CNTN2, TAFAZZIN, TBX2, TBX5, TCF4, TBX3, HNF1A, HNF1B, TCF3, TCF7, TCF7L2, ZEB1, TCF21, TRBV20OR9-2, TDO2, PRDX2,
TEAD1, TEK, TEP1, TERC, TERF1, TERF2, TFAP2A, TFE3, TFF1, TFF3, TFPI, TFRC, TG, TGFA, TGFB1, TGFB2, TGFBI, TGFBR2, TGM2, TH, THAS, THBD, THBS1, THBS2, THRB,
THY1, TIA1, TIAM1, TIMP1, TIMP2, TIMP3, NKX2-1, TK1, TLE1, TLR1, TLR2, TLR3, TLR4, TLR5, TM7SF2, TMPRSS2, TMSB4X, TNF, TNFAIP3, TNFRSF1A, TNFRSF1B, TOP2A, TP53BP1, TP53BP2, TP73,
TPI1, TPM1, TPM3, TPO, TPT1, CRISP2, NR2C2, HSP90B1, TRAF2, TRAF3, TRAF6, TRG-CCC1-1, TRG-TCC1-1, TRP-AGG2-6, TSC1, TSG101, TSHR, TTF1, TTK, TWIST1, TNFRSF4, TXN, TXNRD1, TYK2, TYMS,
TYR, TYRO3, TYRP1, UBE2I, UBE2N, UCHL1, UCN, UCP2, NR1H2, UQCRFS1, UTRN, UVRAG, VAV1, VCAM1, VCP, VDAC1, VEGFB, VEGFC, EZR, VIM, VIP, VTN, VWF, WEE1, NSD2,
WNT1, WNT2, WNT5A, WNT7A, WT1, XBP1, XIST, XK, XPA, XPO1, XRCC1, XRCC5, YES1, YWHAE, YWHAZ, ZFP36, ZFX, ZIC1, PCGF2, ZNF217, PRDM2, BTG2, LEPQTL1, PAX8, CXCR4,
SCLC1, SEMA3B, USP7, REEP5, DEK, TFEB, AIMP2, MAFK, TFPI2, ARHGEF5, TUSC3, PSCA, NR4A3, CCDC6, NCOA4, ADAM12, RASSF7, FOSL1, FGF23, KMT2D, CLLS2, TCL1A, ANP32A, SLC7A5, CDR3,
MIA, NCOA3, NRIP1, TAM, TKTL1, ARID1A, AXIN1, AXIN2, BAP1, FZD4, FZD7, SPARCL1, SPOP, NR0B2, RECK, RASAL1, DYRK2, CUL4B, CUL4A, PPM1D, LGR5, BHLHE40, CDK10, DENR, KHSRP,
TNFSF11, STC2, USO1, TP63, AKR1C3, NCOA1, NUMB, SOCS1, DYNLL1, TNKS, IRS2, EIF3A, BECN1, PEA15, HYAL2, ABCC3, TNFRSF25, RIPK1, TNFSF14, TNFSF13, TNFSF10, TNFSF9, ADAM9, TNFRSF14, TNFRSF6B,
TNFRSF18, DLK1, TNFRSF11A, TNFRSF10D, TNFRSF10C, TNFRSF10B, TRIM24, IL18R1, INPP4B, CES2, IQGAP1, NRP2, NRP1, GGH, CFLAR, CCN6, CCN5, CCN4, HDAC3, PROM1, KSR1, DLEU2, TSC22D1, KAT2B, CDK5R1,
NR1I2, APLN, PER2, ARHGEF7, SPHK1, SQSTM1, FUBP1, CCNA1, TIMELESS, BCL10, PHOX2B, MBD2, HSPB3, NOL3, F2RL3, SOCS3, PKD2L1, SPAG9, ARTN, AIP, GPRC5A, PRC1, CLDN6, CLDN1, DIRAS3,
USP14, USP6, USP8, NMI, MTA1, LATS1, INA, SLC16A4, SLC16A3, PDCD5, NEURL1, EBAG9, LPAR2, ARHGEF2, ZBED1, DCLK1, LGI1, AURKB, MTA2, NOLC1, PTTG1, IL32, NOG, MSC, PDLIM7,
PIWIL1, KLF4, TRIP13, CD163, SLIT2, PPIG, LONP1, KL, NHERF1, ADIPOQ, COX5A, GRAP2, NTN1, ABCG2, NCR1, AIM2, MAP4K4, RASAL2, ATG5, ADAMTS1, GDF15, TBPL1, NPEPPS, EEF1E1, BAG3,
PTGES, EI24, CXCL14, CHD1L, BCAR1, CLOCK, PRDX6, AKAP12, PITPNM1, NCOR1, TRAF4, KLK4, TCL1B, RGS6, ISG15, IKBKE, MDC1, KDM4A, VGLL4, SART3, HDAC9, KMT2B, PCLAF, RASSF2, TMEM94,
MTSS1, KEAP1, RB1CC1, SPATA2, MELK, ZEB2, GAB2, NUAK1, MFN2, KIF14, DLEC1, MVP, FGF19, TNFSF15, MED12, NR1I3, CASP8AP2, SCO2, AKT3, HDAC6, BCL2L11, CHAF1A, ABCB6, DNM1L, PTPRU,
RAD50, LRPPRC, TRAP1, NAMPT, TOB1, EBI3, TRIM28, ZNF197, TENM1, RBM5, TNK2, TRIM13, FLOT1, OLIG2, CTDSPL, RABEPK, SPRY2, ABCC4, CDK2AP2, EFS, APC2, PAK4, DLEU1, LANCL1, IKZF1,
KLF2, SEMA3A, TUBB3, NDRG1, RACK1, NDC80, YAP1, PRMT5, GPNMB, TACC3, FST, HOXB13, NXF1, NCOA2, SEMA4D, SEMA3C, MYBBP1A, FBLN5, CIB2, CIB1, KAT5, ATG7, ZNRD2, ANP32B, AGR2,
HTATIP2, OLFM4, CXCL13, MRPL28, AHSA1, TRIM3, TXNIP, PDPN, POSTN, NPRL2, IGF2BP1, IGF2BP3, SPINT2, KHDRBS1, CXCR6, CTCF, CD226, DCTN6, TNFSF13B, EBP, DLL3, STAG2, NES, KDM5B, PLK2,
SEPTIN9, HSPH1, PPP1R13L, HPSE, PGRMC1, LILRB1, SMR3B, PPARGC1A, MALT1, LYVE1, GADD45G, SUB1, RALBP1, BTG3, STIP1, RAB40B, EBNA1BP2, CKAP4, FERMT2, KCNQ1OT1, COPS5, SDS, IL24, RIPK3, WWP1,
UBE2C, ESM1, RPP14, PTPRT, HHLA2, CORO1A, PTP4A3, FSTL1, PSIP1, FAM107A, LZTS1, RASSF1, NISCH, PTENP1, WIF1, ANXA10, CHEK2, KLF8, PHB2, TUSC2, MGLL, ATF5, VASH1, NLRP1, ZHX2,
KLRK1, MMRN1, RAB3GAP1, SIRT2, DKK1, TPX2, KDM1A, KDM4B, PHLPP2, SMG1, KDM6B, EPB41L3, CIC, TBC1D9, KANK1, SULF1, RHOBTB2, PHLPP1, CAMTA1, SATB2, USP22, SASH1, SYNE1, CRTC1, DICER1,
SIRT4, SIRT3, SIRT1, RYBP, SF3B1, ANGPTL2, HEY1, TRAM1, BRD4, CBX7, SUZ12, SRRM2, PRAME, SEC14L2, LPAR3, SMUG1, RIGI, PATZ1, AMACR, DAPK2, NUP62, SNHG1, TRIM29, SLC7A11, TMEFF2,
SH3BP4, CADM1, SPDEF, TNFAIP8, KLK5, PRDX5, BRMS1, RNF19A, POT1, WWTR1, L3MBTL1, LRIG1, CHD5, POLDIP2, KLK13, PRPF31, TES, NOC2L, PTPN22, PHGDH, TINF2, EHF, GNL3, NUPR1, INTS6,
LATS2, GREM1, HAVCR1, STEAP1, FOXD3, NOX1, SIGLEC7, LAT, PELP1, SND1, FOXP1, BBC3, DKK3, DKK2, AGO2, GLS2, IL37, IL17B, GNMT, PDCD4, PCDH17, RBMS3, HPGDS, BHLHE22, RPS6KA6,
RABGEF1, TMEM97, MCAT, SGSM3, EML4, IGHV3-69-1, IGHV1-12, DLL1, LAMTOR2, FLVCR1, RGCC, MCTS1, NOB1, HIPK2, ATAD2, SETD2, DROSHA, NXT1, PYCARD, BRD7, CD274, UHRF1, EEF2K, RMC1, PSAT1,
OBP2A, NOP53, EFEMP2, ERVW-1, ADGRE2, RRM2B, NOX4, IL22, PCA3, FOXP3, ASCC1, TMED7, GMNN, NDUFA13, GAL, RMDN1, ANGPTL4, ING4, LINC00328, EGFL7, DCTN4, LEF1, HSPA14, CKLF, PLCE1,
NUSAP1, GOLM1, TLR7, TNFRSF12A, ZBTB7A, WT1-AS, ZMYND10, UBR5, ATRAID, MAGEC2, DCDC2, SIRT7, SIRT6, IL23A, GDE1, MED15, TRIM33, SF3B6, NLK, WWOX, ERAP1, CDK12, RSF1, SPA17, IL17D,
TLR9, NANS, ERRFI1, RETREG1, KRT20, ING3, DLL4, EGLN1, UGT1A1, XAF1, FBLIM1, TRIM44, TET2, BCOR, RNF43, CASZ1, PINX1, TESC, TUG1, LAMTOR1, ANO1, PIWIL2, CEP55, PBRM1, IMP3,
ZNF654, FBXW7, LARP6, LAPTM4B, MEG3, ZNF331, RBM38, SLC39A4, NLRP2, CHFR, PAG1, EAF2, PBK, SULF2, AJAP1, MYDGF, PDGFC, TEX11, GKN1, METTL3, DIABLO, EIF5A2, TMPRSS4, RETN, PNO1,
SMYD2, CHPT1, SLC12A9, ADAMTS9, ACKR3, PDXP, TWSG1, PCBP4, PNPLA2, RAB25, GOPC, CD248, SALL4, GFOD3P, DANCR, AICDA, NDRG2, KIDINS220, INTS2, MTUS1, HACE1, MIB1, SEMA6A, PCDH10, CIP2A,
KIAA1549, ANKRD36B, TRIB3, CCAR2, KMT2C, IL21, LGR6, GAS5, GOLPH3, VSIR, ROBO3, SOX17, COP1, DCLRE1C, CSMD1, GORASP1, SMURF2, SMYD3, DEPTOR, CDCP1, BCL11B, NDRG4, RTN4R, MARCKSL1, WNK1,
GATM, TRPM8, DERL1, FSD1, CDC73, SLC52A2, MUL1, TIPE2, FAT4, MCPH1, VTCN1, PALB2, ARMC5, HAND2-AS1, CAMKMT, NANOG, DHDDS, WLS, CDK5RAP3, PDGFD, TET1, PPP1R2C, PDCD1LG2, CD276, COL18A1,
MAGED4B, NECTIN4, MAP1LC3B, DOCK8, ARHGAP24, RASSF5, SOX7, BCL2L12, SESN2, ITCH, FSD1L, BRIP1, TMPRSS13, MAGT1, KAT8, PPP1R1B, ANTXR1, LOXL4, MINDY4, TCHP, ING5, ECRG4, MAML2, HOPX, MAK16,
SPZ1, CCDC54, AFAP1-AS1, FOXD2-AS1, HAVCR2, ORAI1, RITA1, SNHG7, WNT3A, LMLN, STARD13, IL33, GGTLC1, MTDH, SCGB3A1, DNER, CGB5, MUC16, HTRA3, SFXN1, CGB8, FOXQ1, TP53INP1, EGLN3, PRRT2,
CYTOR, IL17F, AZIN2, UCN3, NLRP3, CYGB, ARL11, CTHRC1, ANIB1, LRG1, MRGPRX3, MRGPRX4, TPPP2, CMTM3, OSCP1, RBM45, SLCO6A1, GPR151, CKS1BP7, AMER1, MUC17, GATA5, CTCFL, PRIMA1, PWAR1,
PDIK1L, SIK1, PLB1, PAQR3, DAB2IP, CBLL2, SLC5A8, OXER1, RASSF6, DACT2, DDX53, ASXL1, ARID2, FLCN, TIGIT, PRSS55, MED19, MPEG1, HEPACAM, ZEB1-AS1, HOXA11-AS, JAZF1, GPRC6A, CTAG1A, IL27,
CASC2, NUTM1, NCR3, MRGPRX1, H19, NEAT1, HNF1A-AS1, PGP, LYPD5, TUSC7, SNHG15, DLX6-AS1, TRIM59, ARMH1, GADL1, STING1, ABCB5, MACC1, SOX2-OT, PWAR4, ZACN, TICAM2, GSTK1, NCR3LG1, MALAT1,
RTL1, BCAR4, FENDRR, LIAT1, HAGLR, CASC15, LINC01194, MIRLET7B, MIRLET7C, MIRLET7D, MIRLET7G, MIR100, MIR106A, MIR106B, MIR107, MIR10A, MIR10B, MIR122, MIR125A, MIR126, MIR127, MIR130A, MIR130B, MIR132, MIR134,
MIR136, MIR137, MIR139, MIR140, MIR141, MIR142, MIR143, MIR144, MIR145, MIR146A, MIR148A, MIR149, MIR150, MIR152, MIR154, MIR155, MIR15A, MIR15B, MIR16-1, MIR17, MIR18A, MIR181A2, MIR182, MIR183, MIR184,
MIR185, MIR186, MIR187, MIR188, MIR191, MIR192, MIR193A, MIR195, MIR197, MIR198, MIR199A1, MIR199A2, MIR199B, MIR19A, MIR19B1, MIR20A, MIR200A, MIR200B, MIR200C, MIR203A, MIR204, MIR205, MIR206, MIR21, MIR210,
MIR211, MIR212, MIR214, MIR215, MIR216A, MIR217, MIR219A1, MIR22, MIR221, MIR222, MIR223, MIR224, MIR23A, MIR23B, MIR25, MIR26B, MIR27A, MIR27B, MIR28, MIR29A, MIR296, MIR29B1, MIR29B2, MIR29C, MIR301A,
MIR30A, MIR30B, MIR30C1, MIR30C2, MIR30D, MIR30E, MIR31, MIR32, MIR320A, MIR33A, MIR34A, MIR34B, MIR34C, MIR7-1, MIR7-2, MIR7-3, MIR93, MIR95, MIR96, MIR98, MIR99A, MIR17HG, VN1R17P, ZFAS1, GPR166P,
XRCC6P5, MIR133B, MIR135B, MIR148B, MIR302B, MIR326, MIR328, MIR330, MIR331, MIR335, MIR338, MIR340, MIR342, MIR367, MIR370, MIR372, MIR373, MIR196B, CISD2, MIR361, MIR375, MIR377, MIR378A, MIR379, MIR381,
MIR382, MIR383, MIR423, MIR424, DUXAP9, MIR429, MIR448, MIR449A, MIR363, MIR20B, MIR433, MIR451A, MIR452, MIR409, MIR410, MIR485, MIR489, MIR490, MIR491, MIR146B, MIR202, MIR493, MIR494, MIR495, MIR193B,
MIR497, MIR498, MIR503, MIR504, MIR505, MIR506, HYCC1, MIR483, MIR486-1, MIR455, SNHG6, POU5F1P3, CRNDE, RASSF10, POU5F1P4, UCA1, CXADRP1, PRB2, LGALS7B, GGTLC5P, NME1-NME2, MIR539, MIR542, MIR411, MIR574,
MIR590, MIR613, MIR615, MIR622, MIR638, MIR92B, MIR663A, SSX2B, LINC00460, GGTLC3, MAGED4, POTEF, GGT2P, DNLZ, CCR2, GGTLC4P, MIR454, MIR802, MIR675, CDKN2B-AS1, HOTAIR, VTRNA2-1, MIR744, MIR873, MIR216B,
MIR708, MIR543, MIR944, MIR874, CD24, AD12, DUX4, MIR1246, MIR1271, TMED7-TICAM2, HOTTIP, LINC01672, CCAT1, SNHG16, MICA, RPL17-C18orf32, TMX2-CTNND1, KLRC4-KLRK1, COMMD3-BMI1, SPRY4-IT1, H3P12, PCAT1, LINC-ROR, PANDAR, GHET1,
LOC102723407, LOC102724197, SIK1B, LOC102724971, CDR1-AS, PERCC1, MTCO2P12, ERVK-32, LOC110806263, LINC02605, H3P9, H3P8, H3P23, H3P28, H3P47, H3P10, H3P40

Score below 0.1, mostly text-mined (7648):
SERPINA3, ACVR1, ACVR2A, ADAM8, BAGE, BCL2A1, BST2, CAD, CASP7, CD247, CD81, CDA, CHRNA4, SLC31A1, CSF3R, DIO3, DLG1, DNASE1, EMP2, EPHA7, EPS8, ERCC5, ETFA, FEN1, GPC5,
FHL1, FUT1, GALNT3, GPX2, CFH, HLA-DOA, HLA-DQB1, HNRNPC, TLX1, HPRT1, HSPA2, IARS1, ID4, IFI16, IGFBP1, IGFBP6, IRAK1, ITGA2, KIFC1, LHCGR, LLGL1, MECP2, NR3C2, MOS, MPG,
MSX2, MT1A, MT2A, MUC3A, NEO1, NKX3-1, PBX3, PCBP1, PDPK1, PEG3, ABCB4, PODXL, PPP1R1A, PPY, PRKCD, PTGDS, NECTIN2, REL, RNH1, RPL10, RPS6KA1, SERPINB4, CCL17, SDCBP, SEL1L,
SFRP5, SRSF2, FBXW4, SIAH2, SIM2, HLTF, SMS, SPAM1, TRG, TFAP2C, TFF2, TGFB3, TPD52, HSP90B2P, TRG-GCC2-6, TTR, TNFSF4, UGCG, VIPR1, ZBTB16, BSND, TAGLN2, ULK1, PIK3R3, IFITM1,
EED, TNFSF12, SOCS2, IER3, MBD4, LIMD1, TM4SF5, RGN, AIMP1, RECQL4, FEZ1, DCAF1, SETDB1, THOC1, HNRNPDL, HUWE1, EDIL3, TSPAN1, PSME3, NET1, LILRB2, MERTK, CAP1, TXNRD2, PDLIM5,
HEXIM1, POLQ, PLAC1, ZMYND11, CCL27, FGL2, GLIPR1, KLK8, PHLDA1, JMJD6, ARL2BP, SH2B1, SLC17A5, LAMP3, B3GAT1, DKK4, IGHV3OR16-7, RACGAP1, DELEC1, ADIPOR1, OTUD4, SDHAF2, BANP, MARCHF1, RMDN3,
TRPV6, SOX6, ACSS2, MUC13, CIAPIN1, CEMIP, MUC3B, CXCL16, BACH2, BRCA3, LRRC4, GGCT, ASPSCR1, FBXO31, GRHL2, CPEB4, SPRY4, REG4, USP44, ZNRF3, RIOX2, SNHG12, CDCA5, UHRF2, TWIST2,
MSI2, CD200R1, CD109, DYNLL2, SIRPA, AMOT, FEZF1-AS1, SPAAR, MAGEB6, GKN2, RICTOR, LINC00511, PIM3, MIR337, MIR422A, MIR362, OIP5-AS1, MIR1247, MIR1290, LUCAT1, ERVK-20, NNT-AS1, ERVK-18, AADAC, ACAT1,
ACLY, ADA, ADCYAP1, AP2A1, ANXA3, ARF6, ARHGAP1, ARRB1, ASCL2, ADGRB1, BMPR1A, CAPNS1, CAV2, CD22, CD79A, CDC6, PLK3, CPT1A, CREM, CRY1, CSK, DAG1, DAPK3, DDX1, DDX5,
DMD, DSG2, F10, FABP3, FBLN2, FCGR1A, FGF7, FHL2, FOXL1, GHSR, GLI3, HIP1, HNRNPA1, HOXC6, HSP90AB1, DNAJB1, IGHG3, RBPJ, IL3RA, IL7R, IL12A, INPPL1, ITGA3, KIF2A, KIF5B,
KIR3DL1, LBR, LGALS3BP, MXD1, SMAD1, MCM5, ME1, MAP3K1, MELTF, FOXO4, MSX1, MTR, MYBL1, NBL1, NFIC, NNAT, NNMT, P2RY2, P4HB, PAM, PCYT1A, PLOD2, PLXNB1, POU4F1, PRF1,
PRSS8, PSEN2, PSMB8, PTPN2, PTPRO, RAD17, RBBP6, RBP2, UPF1, ATXN1, SCT, SEA, SELL, SGTA, SH3GL2, ST8SIA1, SLC18A1, SNAP25, SOX1, SOX5, SSTR3, SULT1A1, TFAM, TGFBR3, UGT8,
ZAP70, RBM10, CDC7, PLA2G10, PDE5A, ADAM15, GALR2, PER3, BTRC, CLDN2, TMSB10, IL33R, NAPSA, BMS1, SRA1, PDZK1IP1, MCRS1, UBD, SLC34A2, GNLY, PLK4, CHL1, BRD8, CNMD, CHP1,
CBX3, CD93, ATF6, WWC1, FBXW11, PPP1R13B, PADI4, SSBP2, CLIC4, SNED1, HBP1, ACAD8, SLCO1B3, SENP1, CTAG2, STOML2, F11R, IGF2-AS, PLAC8, FZR1, SCARA3, ISYNA1, DTL, GINS2, RAB23,
TERF2IP, DDIT4, ASPN, ESRP1, ATG16L1, PACC1, IMPACT, CCDC88A, CCL28, TCEAL7, LXN, PMEPA1, MEPE, TIGAR, PLXDC1, S100A14, AHRR, MRTFA, PRDM14, TSPYL2, TINAGL1, IL25, MPPE1, WNK2, STK33,
IRX1, LINC00472, ZNF703, SRCIN1, SETD7, BRMS1L, LZTS2, MAP1LC3A, KISS1R, KDM2B, LINC00473, PYGO2, CAVIN3, BATF2, PRAP1, LINC00052, RMDN2, ADAMTS18, HCA1, ZFP82, MIRLET7I, MIR299, MIR425, MIR4435-2HG, MIR488,
NORAD, SCFV, SNHG20, MIR33B, MIR421, MIR532, MIR584, MIR592, MIR608, MIR625, MIR630, MUC5B, MIR300, MIR876, MIR940, KLLN, MIR1297, MIR664A, ZEB2-AS1, LINC00673, ABCA1, ABCA4, ACVR2B, ALOX12, ALOX15B,
AMD1, AMFR, AMHR2, AQP9, RHOB, TNFRSF17, PTTG1IP, CAPG, CASP6, CCNG1, CCNG2, CD58, CDH2, CENPE, CENPF, CLCN3, CLTC, CMKLR1, CMM, CNR1, COL11A1, COMP, CRHR1, CRY2, CSTA,
CTNND2, CYBB, CYP2C9, DDB2, AKR1C1, DLX4, DSG3, DUSP2, ECT2, EIF4G2, ELF5, EMP1, EN2, ENPEP, SLC29A1, EPHA5, FCN2, FOXF2, FOXJ1, FOXE1, FRA7G, G6PC1, CBLIF, GOT1, HAS3,
HELLS, HLA-DQA1, HMGB2, HMGB3, HOXC8, HPR, AGFG1, HSD11B2, IGSF1, IL16, INPP5D, ITGA7, KCNQ1, KLK1, KNG1, KIF11, LMO1, SH2D1A, MAP6, MAT2A, MCM3, MEF2D, MEFV, MEIS1, MAP3K3,
MAP3K5, MFGE8, MPL, MMUT, NID1, NOP2, REG3A, PAPPA, PDC, PGAM1, PHEX, SERPINB6, PIK3R2, PKD2, PLD2, PLEK, PMS1, POLB, POLH, POLR2A, PPP2CA, SRGN, PRKCZ, PTGER4, QSOX1,
PTPN3, PTPRA, PYGM, RAB27B, RAD9A, RAD21, RARG, RBM3, RHO, RPL22, RPS6KA2, RRAD, RREB1, RXRA, SAA1, CCL11, SRSF3, SLC1A2, SPN, SRI, SULT2A1, TARBP2, TBCE, TCF12, TF,
TFAP2B, THRA, KLF10, NR2E1, TSPAN8, TRPS1, PHLDA2, TTC4, UBC, SCGB1A1, USP4, VCL, WARS1, WAS, WNT11, WRN, XDH, XRCC2, XRCC3, XRCC4, SCG2, CDK2AP1, IFT88, MLRL, H4C9,
EOMES, H4C1, H4C4, H4C6, H4C12, H4C11, H4C3, H4C8, H4C2, H4C5, H4C13, H4C14, CUL3, CUL2, PDLIM4, RNASET2, ADAM23, BANF1, SELENBP1, SEMA5A, DNAJA3, CBFA2T2, HGS, HACD1, MAPKAPK2,
ADGRG1, CD83, NHERF2, NCR2, QKI, CLCA2, HDAC4, NR1H4, RBX1, ABI1, DNAJB6, PSMD14, CD96, SPRY1, STUB1, TFG, IRF9, CARM1, PROCR, SORBS1, POLD3, NFAT5, IQGAP2, MTHFD2, WASF3,
FRS2, JTB, KLK11, RAB31, PIM2, WWP2, DNAJB4, WDR5, PRDM5, PLAAT3, PADI2, CILK1, PLA2R1, PEG10, PSD4, TSPAN12, CASP14, PART1, RCHY1, SOSTDC1, SAMHD1, DGCR5, HCAR1, CARD10, SERTAD1,
ERO1A, KLK14, TRAT1, PDE11A, CLDN18, CLEC1B, DACT1, CHST15, HSD17B7, ACSL5, UIMC1, TMEM8B, LRP1B, SOX18, DGCR8, TRPM7, SYTL2, VPS53, QRSL1, STYK1, FERMT1, DEPDC1, SYBU, PRR11, PARD3,
MMP26, SPHK2, PDSS2, SCYL1, ARID1B, XPO5, HAMP, PCGEM1, PERP, NSD1, CPEB1, RAPH1, BIRC7, TBL1XR1, VASH2, GGNBP2, ASRGL1, FBXO11, FER1L4, ULBP2, ITIH5, VANGL1, KIF18A, L3MBTL2, TRAF7,
PHF6, RSPO3, DCLK3, TSPYL5, SLFN11, EGLN2, CMTM5, H4C16, KCNH8, LINC00261, PIWIL4, IL23R, FOXK1, PTF1A, CAVIN1, CXCL17, SCARA5, USP17L2, ST20, MIR302A, TNFSF12-TNFSF13, MIAT, MIR324, MIR371A, DUXAP8,
H4C15, MIR511, MIR519D, MIR605, KRT8P3, MIR671, MIR665, MIR885, TRAP, MIR1301, PSC, FALEC, PTCSC3, PGR-AS1, CCAT2, TP53COR1, CCEPR, CNE-2, AOC1, ACTG1, ACVR1B, ADARB1, AGTR2, APOBEC1, APOD,
ARHGDIA, ARRB2, ASNS, ATP2A2, ATP2A3, ATP7B, AVPR2, BAD, BMPR2, DST, BTF3P11, C4BPA, CASP5, CCNC, ENTPD5, CDH6, CDK3, CDR2, CHGB, LTB4R, CNP, CNTN1, COL1A2, CRYAB, CST1,
CTAA1, CYP2C8, CYP11A1, DBI, DHX9, DEFB1, DPEP1, DPH1, DSPP, DYRK1A, EDA, EFNB3, EGR2, EIF4A1, EPHA4, EVPL, EYA2, FBN2, FCGR1BP, FDPS, FGF5, FPGS, FUT3, ACKR1, FYN

Disease: Neoplasms
UMLS: C0027651
